microRNA set: DARPP-32 events
Species: Homo sapiens
Database: miEAA, miRPathDB Reactome mature

microRNAs (14):
- hsa-miR-92a-1-5p
- hsa-miR-4777-5p
- hsa-miR-518d-5p
- hsa-miR-1178-3p
- hsa-miR-519c-5p
- hsa-miR-523-5p
- hsa-miR-520c-5p
- hsa-miR-522-5p
- hsa-miR-3977
- hsa-miR-519a-5p
- hsa-miR-6505-5p
- hsa-miR-518f-5p
- hsa-miR-519b-5p
- hsa-miR-518e-5p
